Disease: episodic kinesigenic dyskinesia 1
Species: Homo sapiens
Database: Rat Genome Database disease ontology annotations
Description: A dystonia characterized by recurrent brief involuntary hyperkinesias triggered by sudden movements that has material basis in autosomal dominant inheritance of heterozygous mutation in the proline-rich transmembrane protein 2 gene (PRRT2) on chromosome 16p11.
Identifier: DOID:0090053
Synonyms: dystonia 10; DYT10; EKD1; Familial Paroxysmal Dystonia; Familial Paroxysmal Kinesigenic Dyskinesia; Paroxysmal kinesigenic choreoathetosis
Parent terms: is a autosomal dominant disease; is a Episodic Kinesigenic Dyskinesia
Evidence codes: EXP inferred from experiment; IAGP association of genotype and phenotype; ISS sequence or structural similarity

Genes annotated directly (1):
- PRRT2 (proline rich transmembrane protein 2): EXP from CTD PMID:22101681; IAGP from OMIM; IAGP from ClinVar PMID:19914906; 2 more
